Compound: VACTOSERTIB
Species: Homo sapiens
Database: DGIdb

Targets (4):
- ACVR1B (activin A receptor type 1B): inhibitor; GuideToPharmacology
- CD274 (CD274 molecule): JAX-CKB
- TGFB1 (transforming growth factor beta 1): TTD
- TGFBR1 (transforming growth factor beta receptor 1): inhibitor; ChEMBL, GuideToPharmacology, TTD
